Organism: Saccharomyces cerevisiae S288C
Source: Gene Ontology annotations
Aspect: molecular function
Evidence codes: EXP inferred from experiment; IBA biological aspect of ancestor; IDA direct assay; IEA electronic annotation; IMP mutant phenotype; RCA reviewed computational analysis

Genes annotated directly (1):
- ERG7: enables, IDA (part of ergosterol biosynthetic process; has input (S)-2,3-epoxysqualene; has output lanosterol) PMID:12842197; EXP PMID:1731628; IMP PMID:18842050; IEA; 3 more

GO term: lanosterol synthase activity
Catalysis of the reaction: (S)-2,3-epoxysqualene = lanosterol. This is a cyclization reaction that forms the sterol nucleus.
Identifier: GO:0000250
Synonyms: 2,3-epoxysqualene-lanosterol cyclase activity; OSC; oxidosqualene-lanosterol cyclase activity; oxidosqualene:lanosterol cyclase activity
Parent terms: is a oxidosqualene cyclase activity
